Golgi to endosome transport
Schizosaccharomyces pombe, Gene Ontology annotations

The directed movement of substances from the Golgi to early sorting endosomes. Clathrin vesicles transport substances from the trans-Golgi to endosomes.

Identifier: GO:0006895
Synonyms: Golgi to endosome vesicle-mediated transport; TGN to endosome transport; trans-Golgi to endosome transport
Parent terms: is a post-Golgi vesicle-mediated transport; is a cytosolic transport
Aspect: biological process
Evidence codes: IBA biological aspect of ancestor; IEA electronic annotation; IMP mutant phenotype; ISO sequence orthology; TAS traceable author statement

Genes annotated directly (11):
- apm1 (AP-1 complex subunit mu): involved in, IMP PMID:15047861
- ent3 (ENTH/VHS domain-containing protein Ent3): involved in, IMP (has input cps1; has input vps10) PMID:31341193; IBA
- cfr1 (CHS5-like protein Cfr1): involved in, IMP PMID:27974503
- vps10 (vacuolar protein sorting receptor vps10): involved in, IMP PMID:16622069; IBA
- dop1 (family protein DOPEY): involved in, IEA
- SPOM_SPAC8E11.05C (uncharacterized protein): involved in, TAS PMID:30523155
- chc1 (clathrin heavy chain Chc1): involved in, IBA
- gga22 (adaptin): involved in, IMP (has input cps1; has input vps10) PMID:31341193; IBA; IEA
- gga21 (adaptin family protein): involved in, IMP (has input cps1; has input vps10) PMID:31341193; IBA; IEA
- sft2 (transport protein Sft2): involved in, ISO
- sip1 (Pof6-interacting protein Sip1 AP-1 accessory protein): involved in, TAS PMID:30523155
